phospholipid transport
Homo sapiens, Harmonizome dataset GO Biological Process Annotations 2025

The directed movement of phospholipids into, out of or within a cell, or between cells, by means of some agent such as a transporter or pore. Phospholipids are any lipids containing phosphoric acid as a mono- or diester. (Gene Ontology, GO_0015914)

Link: http://amigo.geneontology.org/amigo/term/GO:0015914
Set type: biological process
Association: gene-biological process associations from curated gene annotations
Measurement: association by literature curation

Genes (62):
- ABCA1 (ATP binding cassette subfamily A member 1)
- ABCA12 (ATP binding cassette subfamily A member 12)
- ABCA3 (ATP binding cassette subfamily A member 3)
- ABCA4 (ATP binding cassette subfamily A member 4)
- ABCA7 (ATP binding cassette subfamily A member 7)
- ABCB1 (ATP binding cassette subfamily B member 1)
- ABCB4 (ATP binding cassette subfamily B member 4)
- ABCC1 (ATP binding cassette subfamily C member 1 (ABCC1 blood group))
- ABCG1 (ATP binding cassette subfamily G member 1)
- APOA1 (apolipoprotein A1)
- APOA2 (apolipoprotein A2)
- APOA4 (apolipoprotein A4)
- APOA5 (apolipoprotein A5)
- APOC1 (apolipoprotein C1)
- APOC2 (apolipoprotein C2)
- APOC3 (apolipoprotein C3)
- APOE (apolipoprotein E)
- ATP10A (ATPase phospholipid transporting 10A (putative))
- ATP10B (ATPase phospholipid transporting 10B (putative))
- ATP10D (ATPase phospholipid transporting 10D (putative))
- ATP11A (ATPase phospholipid transporting 11A)
- ATP11B (ATPase phospholipid transporting 11B (putative))
- ATP11C (ATPase phospholipid transporting 11C (ATP11C blood group))
- ATP8A1 (ATPase phospholipid transporting 8A1)
- ATP8A2 (ATPase phospholipid transporting 8A2)
- ATP8B1 (ATPase phospholipid transporting 8B1)
- ATP8B2 (ATPase phospholipid transporting 8B2)
- ATP8B3 (ATPase phospholipid transporting 8B3)
- ATP8B4 (ATPase phospholipid transporting 8B4 (putative))
- ATP9A (ATPase phospholipid transporting 9A)
- ATP9B (ATPase phospholipid transporting 9B)
- CDC50A (cell division cycle 50 P4-ATPase accessory subunit A)
- CDC50B (cell division cycle 50 P4-ATPase accessory subunit B)
- CPTP (ceramide-1-phosphate transfer protein)
- LDLR (low density lipoprotein receptor)
- MFSD2A (MFSD2 lysolipid transporter A, lysophospholipid)
- MTTP (microsomal triglyceride transfer protein)
- NPC2 (NPC intracellular cholesterol transporter 2)
- OSBP (oxysterol binding protein)
- OSBPL2 (oxysterol binding protein like 2)
- OSBPL5 (oxysterol binding protein like 5)
- OSBPL8 (oxysterol binding protein like 8)
- PCTP (phosphatidylcholine transfer protein)
- PITPNA (phosphatidylinositol transfer protein alpha)
- PITPNB (phosphatidylinositol transfer protein beta)
- PITPNC1 (phosphatidylinositol transfer protein cytoplasmic 1)
- PITPNM1 (phosphatidylinositol transfer protein membrane associated 1)
- PLA2G10 (phospholipase A2 group X)
- PLTP (phospholipid transfer protein)
- PRELID1 (PRELI domain containing 1)
- PRELID2 (PRELI domain containing 2)
- PRELID3A (PRELI domain containing 3A)
- PRELID3B (PRELI domain containing 3B)
- SCARB1 (scavenger receptor class B member 1)
- SCARB2 (scavenger receptor class B member 2)
- SLC66A2 (solute carrier family 66 member 2)
- SPNS1 (SPNS lysolipid transporter 1, lysophospholipid)
- SYCP2 (synaptonemal complex protein 2)
- TIPE3 (TNF alpha induced protein 8 like 3)
- TRIAP1 (TP53 regulated inhibitor of apoptosis 1)
- VAPA (VAMP associated protein A)
- VDAC2 (voltage dependent anion channel 2)
